GO term: TRAMP-dependent tRNA surveillance pathway
Species: Macaca mulatta
Database: Gene Ontology annotations
Description: A nuclear tRNA surveillance pathway, dependent on the TRAMP exosome adaptor and the nuclear exosome.
Identifier: GO:0071038
Parent terms: is a nuclear RNA surveillance; is a tRNA surveillance
Aspect: biological process
Evidence codes: IBA biological aspect of ancestor

Genes annotated directly: involved in, IBA (7):
EXOSC10, EXOSC2, EXOSC3, EXOSC7, EXOSC8, EXOSC9, ZCCHC7
